Organism: Caenorhabditis elegans
Source: WormEnrichr library GO Biological Process AutoRIF
Set type: genes linked to the term through PubMed papers that mention both

Genes (81):
air-1, air-2, aspm-1, bmk-1, cccp-1, ccep-290, cdk-1, cdk-11.1, cdk-2, cki-2, cls-2, cyb-3, czw-1, daf-18, dnc-1, dnc-2, dog-1, emb-30, F46C5.9, fzy-1, gei-17, goa-1, gpa-16, gpr-1, hal-3,
hcp-3, hcp-4, him-10, ify-1, ima-1, ima-2, ima-3, klp-15, klp-16, klp-18, klp-7, knl-1, let-92, let-99, lfi-1, lig-4, lin-5, mat-3, mdf-1, mdf-2, mei-1, mei-2, mel-28, mesp-1, mif-2,
npp-15, paa-1, plk-1, pph-4.1, pph-4.2, ran-1, rsa-1, rsa-2, san-1, sas-1, sas-4, sas-5, sas-6, smo-1, spd-1, spd-2, spd-5, spe-11, such-1, sur-6, tac-1, tba-1, tba-2, tpxl-1, ubc-9,
ulp-1, ulp-4, zen-4, zyg-1, zyg-8, zyg-9

Gene set: mitotic spindle assembly (GO:0090307)
